Beta-2-glycoprotein 1 (APOH)
Therapeutic Target Database, discontinued target

Gene: APOH
Synonyms: Beta-2-glycoprotein I; Beta(2)GPI; B2GPI; Apolipoprotein H; Apo-H; Anticardiolipin cofactor; Activated protein C-binding protein; APOH; APC inhibitor
Function: Binds to various kinds of negatively charged substances such as heparin, phospholipids, and dextran sulfate. May prevent activation of the intrinsic blood coagulation cascade by binding to phospholipids on the surface of damaged cells.

Drugs by highest clinical status
Discontinued in Phase 1: LJP-1082 (inhibitor)
Investigative: Alpha-D-Mannose (inhibitor)
